Cell type: Macrophage, Lymphoid tissue
Species: Homo sapiens
Database: CellMarker 2.0
Cell Ontology: CL:0000235
Papers: Developmental stages of tertiary lymphoid tissue reflect local injury and inflammation in mouse and human kidneys. Kidney international 2020 (PMID 32473779) | Single-Cell Lymphocyte Heterogeneity in Advanced Cutaneous T-cell Lymphoma Skin Tumors. Clinical cancer research : an official journal of the American Association for 2019 (PMID 31010835)
Tissue: Lymphoid tissue
Condition: normal

Marker genes (2):
- CD163 (CD163 molecule): experiment (PMID 32473779)
- AIF1 (allograft inflammatory factor 1): experiment (PMID 31010835)
